microRNA set: Arp2/3 complex-mediated actin nucleation
Species: Homo sapiens
Database: miEAA, miRPathDB GO Biological process mature

microRNAs (6):
- hsa-miR-127-3p
- hsa-miR-155-5p
- hsa-miR-27a-3p
- hsa-miR-487a-3p
- hsa-miR-5681b
- hsa-miR-95-5p
